Organism: Homo sapiens
Source: Harmonizome dataset TISSUES Text-mining Tissue Protein Expression Evidence Scores
Set type: tissue
Association: protein-tissue associations from automated text-mining of biomedical literature
Measurement: association by text-mining

Genes (262):
EWSR1, FLI1, ZNF43, CD99, SH2D1B, GATD3, IGF1R, LIPI, APOL6, ZNF253, DRAM1, ZMYM3, ETV1, ETV4, DKK2, ABHD6, C8A, NR0B1, B3GAT1, EYA3, TNFSF10, TP53, SLC25A37, CENPV, SH2D4B,
STOML2, AMELY, AMELX, STK24, GSTM4, PCDH7, ENO2, PDGFC, AKT1, ID2, IGF1, U2AF2, MTOR, STAG2, EPC2, REST, AMBN, BCOR, ETS1, CD226, XAGE1B, TNK2, SLAMF6, PARP1, CASP8,
MDM4, PIM3, STEAP1, TNFSF9, PHLDA1, LAMB3, STK26, PIR, ITGA6, HINT1, PROM1, HDGF, IGFBP3, ZNF629, ZNF763, ZNF501, ZNF569, MIR31, TNFRSF10A, JUN, ZNF44, CCND1, CD248, APLP2, REEP5,
SIM1, LONP1, ZNF436, BCL6B, MYBL2, MDM2, WRN, PIGF, PBK, PRAME, CDKN1A, ZYX, BCR, BCL11B, CCKAR, PAF1, PDGFRB, SULT2B1, DGCR8, CCKBR, CAV1, LGALS3BP, EDNRA, PDGFB, TGFBR2,
IL15, MECOM, NUMBL, KLF10, GLI1, IFITM2, KDM1A, POU4F1, ADAMTS1, PRIMA1, BECN1, WEE1, CCK, MIR145, SPRY1, KLRK1, CA6, NFKBIA, PLD2, CD177, FUS, CXCL12, AURKA, GYG2, ZEB2,
PTCH1, LOX, HEY1, FES, CDH1, GYG1, SFRP5, CLSPN, LYN, SFRP1, MIR130B, SFRP2, LDB3, WNT5A, EEF1A1P6, DDX19B, COL11A2, COL11A2P1, FGFR1, MRPS7, DKK1, EEF1A1, MDK, ZNF77, GLI2,
GLYCTK, LRATD2, KCMF1, NSMCE2, TAPBP, CDK4, MIR186, BIRC5, KLK4, PYY, RASSF1, CFLAR, TRIB1, KIF1A, FER, AXL, VIPR2, SCG2, CIITA, KIF1B, NGF, FZD3, KMT2A, FTL, ITGA5,
NPY, FTH1, HPSE, PCCA, PPP1R12A, DVL3, NDUFB9, MTSS1, CGB7, CGB5, TSPO, ASAH1, DMBT1, CGB3, CGB8, C5, GLB1, ULBP1, CA2, DVL2, NF1, VEGFB, MTAP, EIF2AK3, WNT2B,
CHGB, JAK1, DCXR, MICB, FGFR2, CASP10, VIPR1, ITGA2, MAP1B, PDGFRA, WNT3A, DVL1, NEFM, GRP, FHIT, CHGA, CDKN2B, WNT10B, WNT11, TNIP1, NEFH, LRP6, SHH, FZD1, PIDD1,
TNFRSF10B, NFIC, NFIX, S100A4, XIAP, PI3, PLA2G1B, NRG1, CDKN2A, PROS1, ANXA5, FGF2, FADD, CDC25A, IGF2, IGFBP2, RB1, OXA1L, CADM1, CTNNB1, MAP4, VCAN, COL1A1, MICA, NOTCH2NLA,
MAP3K5, NOTCH2, HRAS, CYP1B1, MCF2, IRS1, FOS, NKX2-2, TGFB3, PDPN, YBX1, TERT

Set: ewing's family tumor cell
The Ewing's family of tumors includes Ewing's tumor of bone, extraosseus Ewing's sarcoma, primitive neuroectodermal tumors, and Askin's tumor. All of these tumors are derived from the same primordial stem cell, the primitive nerve cell. (BRENDA Tissue and Enzyme Source Ontology, BTO_0004255)
